# UDP-glucose 4-epimerase activity

Organism: Xenopus tropicalis
Source: Gene Ontology annotations
Aspect: molecular function
Evidence codes: IBA biological aspect of ancestor; IEA electronic annotation

Catalysis of the reaction: UDP-glucose = UDP-galactose.

Genes annotated directly (1):
- gale (UDP-galactose-4-epimerase): enables, IEA; IBA

Identifier: GO:0003978
Parent terms: is a racemase and epimerase activity, acting on carbohydrates and derivatives
